# ammonia-lyase activity

Organism: Bos taurus
Source: Gene Ontology annotations
Aspect: molecular function
Evidence codes: IEA electronic annotation

Catalysis of the release of ammonia by the cleavage of a carbon-nitrogen bond or the reverse reaction with ammonia as a substrate.

Genes annotated directly (2):
- SRR (serine racemase): enables, IEA
- HAL (histidine ammonia-lyase): enables, IEA

Further genes annotated to more specific terms (3):
- FTCD (formimidoyltransferase cyclodeaminase)
- SDSL (serine dehydratase like)
- SDS (serine dehydratase)

Identifier: GO:0016841
Parent terms: is a carbon-nitrogen lyase activity
Child terms with annotated genes: L-serine ammonia-lyase activity (3); histidine ammonia-lyase activity (1); threonine deaminase activity (2); D-serine ammonia-lyase activity (1); formimidoyltetrahydrofolate cyclodeaminase activity (1)
